# Denys-Drash syndrome

Organism: Homo sapiens
Source: Enrichr library Rare Diseases GeneRIF Gene Lists
Set type: genes associated with a disease
Resource: https://www.ncbi.nlm.nih.gov/gene/about-generif

Genes (10):
- VEGFA (vascular endothelial growth factor A)
- FRAS1 (Fraser extracellular matrix complex subunit 1)
- VEGFB (vascular endothelial growth factor B)
- SRY (sex determining region Y)
- CMIP (c-Maf inducing protein)
- WT2
- WT1 (WT1 transcription factor)
- CTNNB1 (catenin beta 1)
- SRPK1 (SRSF protein kinase 1)
- WT1-AS (WT1 antisense RNA)
